Organism: Homo sapiens
Source: MSigDB 2026.2.Hs, WikiPathways

Members (6):
- DPEP1 (dipeptidase 1)
- GCLC (glutamate-cysteine ligase catalytic subunit)
- GGCT (gamma-glutamylcyclotransferase)
- GGT1 (gamma-glutamyltransferase 1)
- GSS (glutathione synthetase)
- OPLAH (5-oxoprolinase, ATP-hydrolysing)

Gene list: WP_GAMMA_GLUTAMYL_CYCLE_FOR_THE_BIOSYNTHESIS_AND_DEGRADATION_OF_GLUTATHIONE
Gamma glutamyl cycle for the biosynthesis and degradation of glutathione
Exact source: WP4518
